visceral trunk mesoderm
Drosophila melanogaster, FlyBase phenotype annotations (phenotypic class, or the anatomical structure affected)

Inner layer of the trunk mesoderm that arises due to mitosis at the end of stage 10 (Campos-Ortega and Hartenstein, 1997). It will give rise to the visceral musculature of the trunk (Campos-Ortega and Hartenstein, 1997).

Identifier: FBbt:00000130
Parent terms: is a developing embryonic structure; is a primordium; part of trunk mesoderm

Genes whose perturbation gives this phenotype (26):
- Alk (Anaplastic lymphoma kinase): Alk<1> PMID:17350579; Alk<1> PMID:12855999; Alk<10> PMID:20701765; 1 more
- dl (dorsal): dl<1> PMID:8162857
- emc (extra macrochaetae): emc<ip15> PMID:7956831
- eya (eyes absent): eya<cli-IID> PMID:16171793
- foi (fear-of-intimacy): foi<C887> PMID:27068109; foi<C153> PMID:27068109
- hh (hedgehog): hh<8> PMID:12490551
- hkb (huckebein): hkb<gurt> PMID:19463947
- htl (heartless): htl<EMS2> PMID:12729556; htl<AB42> PMID:9778498; htl<AB42> PMID:12729556; 3 more
- if (inflated): if<B4> PMID:10529432; if<B4> PMID:7750648; if<k27e> PMID:7750648
- jeb (jelly belly): jeb<k05644> PMID:11701128; jeb<k05644> PMID:14523447; jeb<-c1> PMID:11701128
- LanB1 (LanB1): LanB1<S1522> PMID:24935095; LanB1<S0473> PMID:24935095; LanB1<S2941> PMID:24935095; 2 more
- LanB2 (Laminin B2): LanB2<knod> PMID:19463947
- mys (myospheroid): mys<11> (germline clone) PMID:10529432; mys<11> PMID:7750648
- pcs (parcas): pcs<gs> (maternal effect) PMID:16987509
- pnt (pointed): pnt<2> PMID:9521915; pnt<Δ88> PMID:9521915
- scw (screw): scw<5> PMID:9621427
- shn (schnurri): shn<7.1> PMID:9334286; shn<3.3> PMID:9334286; shn<1> PMID:7588072
- sna (snail): sna<twi.g.PE> PMID:7635056; sna<18> PMID:8306879; sna<6> PMID:8306879
- srp (serpent): srp<3> PMID:19463947
- stumps (stumps): stumps<YY202> PMID:9778498; stumps<09904b> PMID:9809073
- tin (tinman): tin<EC40> PMID:9689086; tin<EC40> PMID:8162857; tin<EC40> PMID:9671578
- tkv (thickveins): tkv<4> PMID:12729556
- tld (tolloid): tld<14> PMID:9621427
- tor (torso): tor<13D> PMID:8162857
- twi (twist): twi<1> PMID:8162857; twi<1> PMID:8306879; twi<ey53> PMID:8306879; 2 more
- wg (wingless): wg<l-17> PMID:12490551; wg<l-17> PMID:11714674
